Organism: Saccharomyces cerevisiae S288C
Source: Saccharomyces Genome Database phenotype annotations

Genes whose perturbation gives this phenotype (1):
- ISC1 (inositol phosphosphingolipid phospholipase): null, classical genetics, increased levels of Pgc1p hydrolysis product DAG relative to wt cells; reduced back to wt levels in  PMID:36377885

Phenotype: chemical compound accumulation: increased (diglyceride)
Parent terms: is a chemical compound accumulation: increased
